# increased heart left ventricle muscle contractility

Organism: Mus musculus
Source: Mouse Genome Informatics, Mammalian Phenotype annotations of single-gene genotypes

greater than the normal ability of the heart left ventricle muscle to shorten or to develop increased tension, often measured by ventricular ejection fraction volume

Genes whose perturbation gives this phenotype (8):
- Akap12 (A kinase anchor protein 12): Akap12<Gt(XE450)Byg>/Akap12<Gt(XE450)Byg> PMID:24058627
- Arrb1 (arrestin, beta 1): Arrb1<tm1Jse>/Arrb1<tm1Jse> PMID:9400383
- Igf1 (insulin-like growth factor 1): Igf1<tm2Ts>/Igf1<tm2Ts> PMID:8958230
- Myh6 (myosin, heavy polypeptide 6, cardiac muscle, alpha): Myh6<tm1Jse>/Myh6<+> PMID:16332958
- Obscn (obscurin, cytoskeletal calmodulin and titin-interacting RhoGEF): Obscn<tm1.1Geno>/Obscn<tm1.1Geno> PMID:28630914
- Pde1a (phosphodiesterase 1A, calmodulin-dependent): Pde1a<em1Cjwa>/Pde1a<em1Cjwa> PMID:28750036; Pde1a<em2Cjwa>/Pde1a<em2Cjwa> PMID:28750036
- Plau (plasminogen activator, urokinase): Plau<tm1Mlg>/Plau<tm1Mlg> PMID:15631996
- Slc8a1 (solute carrier family 8 (sodium/calcium exchanger), member 1): Slc8a1<tm1Yin>/Slc8a1<+> PMID:11874986

Identifier: MP:0031635
Synonyms: enhanced left ventricle muscle contractility; increased left ventricle muscle contractility; increased left ventricular muscle contractility
Parent terms: is a increased heart ventricle muscle contractility
